Organism: Mus musculus
Source: TransmiR v3, ChIP-seq

Level 1: binding at a predicted promoter (1):
mmu-mir-101c

Level 2: binding at a promoter supported by high-throughput data (1):
- mmu-mir-21a

Transcription factor: Ncoa1 (nuclear receptor coactivator 1)
